# GO0071316 cellular response to nicotine

Organism: Rattus norvegicus
Source: miEAA, miRWalk GO mature

microRNAs (1):
rno-let-7d-5p
